Enamel-renal syndrome
Homo sapiens, Orphanet rare diseases and associated genes

A extremely rare, genetic malformation syndrome characterized by hypoplastic amelogenesis imperfecta (hypoplastic dental enamel) and nephrocalcinosis (precipitation of calcium salts in renal tissue). Oral manifestations include yellow and misshaped teeth, delayed tooth eruption, and intrapulpal calcifications. Nephrocalcinosis is often asymptomatic but can progress during late childhood or early adulthood to impaired renal function, recurrent urinary infections, renal tubular acidosis, and rarely to end-stage renal failure.

Identifier: ORPHA:1031
Parent terms: is a Malformation syndrome with odontal and/or periodontal component; is a Nephropathy secondary to a storage or other metabolic disease; is a Genetic malformation syndrome with odontal and/or periodontal component; is a Rare disorder potentially indicated for kidney transplant

Associated genes (1):
- FAM20A (FAM20A golgi associated secretory pathway pseudokinase): disease-causing germline mutation(s), PMID:23434854
